Gene set: BEGACESTAT
Species: Homo sapiens
Database: Harmonizome dataset DGIdb Drug Targets 2026
Link: https://dgidb.org/results?searchType=drug&searchTerms=BEGACESTAT
Set type: drug
Association: protein-drug associations by data aggregation and curation
Measurement: association by data aggregation

Genes (7):
- PSEN1 (presenilin 1)
- NCSTN (nicastrin)
- PSEN2 (presenilin 2)
- PSENEN (presenilin enhancer, gamma-secretase subunit)
- APH1B (aph-1B gamma-secretase subunit)
- GLUL (glutamate-ammonia ligase)
- APH1A (aph-1A gamma-secretase subunit)
